# LINC01535

Organism: Homo sapiens
Source: Enrichr library lncHUB lncRNA Co-Expression
Set type: genes whose expression correlates most with the named gene across public RNA-seq samples
Resource: https://amp.pharm.mssm.edu/lnchub/

Genes (100):
ZNF665, WBP1, ZNF43, EHMT2, ZNF568, ZNF599, TMEM42, UBE2E2, DIPK1B, ZBED11, ZNF135, WT1, ZNF571, FZD3, ZNF875, C20orf96, ZNF471, ZNF529, CRTC1, ZNF606, KLHL14, ZFP28, ZFP14, ZNF582, ZNF738,
ZNF793, ZNF177, TCEA2, ZNF528, ZKSCAN7, ZNF454, ZNF580, ZNF566, ZNF512, BCAM, SNHG32, CTXN1, SOX12, ZNF880, ZNF382, PTBP2, ZNF567, ZFP82, DOK5, AGBL5, FUZ, ZNF667, ZNF677, ZNF527, AMN1,
ZNF835, MSI1, PCED1A, SAMD10, ZNF420, SRGAP3, FAM171A2, TBCB, ZNF414, COA5, TMEM14B, CUTA, ZSCAN26, DXO, ZSCAN18, FAM218A, ING4, ID4, POLR2I, ZNF362, DYRK1B, SMARCD3, LIN37, ZNF229, ZNF709,
VN1R1, ZSCAN1, PTRHD1, ZNF501, ZNF415, ZNF585A, ZNF418, RNF208, THAP8, ZNF260, PRR3, ZNF345, BANF1, FAM90A1, ERI3, ZNF829, INO80B-WBP1, ZNF285, ZNF585B, ZNF461, ZNF607, ZNF610, ZNF570, ZMYM3, DUSP28
